Organism: Homo sapiens
Source: miEAA, miRTarBase mature

microRNAs (1):
hsa-miR-335-5p

microRNA set: TMEM120A
